Organism: Drosophila melanogaster
Source: Gene Ontology annotations
Aspect: cellular component
Evidence codes: IEA electronic annotation

Genes annotated directly (1):
- Polr3C: part of, IEA

Further genes annotated to more specific terms (92):
Polr2K, TfIIEalpha, Taf1, Polr3I, Polr1D, Polr1C, Polr2D, Taf13, CG9899, Polr2A, Tfb4, Prim2, Taf2, Tfb1, Polr2I, Taf3, Polr2E, Taf12L, Polr3G, Taf6, moon, Polr3H, Polr3K, Trf, Polr1E,
PolrMT, tplus3a, Cdk7, Tfb5, TfIIFbeta, hay, CG12674, sa, Polr1H, Polr1A, Polr2J, Polr3A, CG10887, Taf10b, tplus3b, atms, Polr2H, TfIIEbeta, Taf8, CG3909, Polr2C, Atu, Polr3D, CG6220, Rtf1,
TfIIA-S-2, Polr2G, Polr2L, TfIIFalpha, Polr1F, PolA2, Trf2, can, Polr1B, Polr2M, Ssl1, Taf10, Polr3F, Polr3E, TfIIA-S, Tbp, nht, ear, Polr2F, hyx, TfIIA-L, mrn, Saf6, Taf12, Xpd,
Polr3B, Prim1, Ctr9, Taf5, Polr2B, Gas41, caz, PolA1, mia, Taf7, Mat1, CG14930, CycH, Taf11, Taf9, CG11076, Taf4

GO term: DNA-directed RNA polymerase complex
A protein complex that possesses DNA-directed RNA polymerase activity.
Identifier: GO:0000428
Parent terms: is a RNA polymerase complex
Child terms with annotated genes: RNA polymerase III complex (17); RNA polymerase I complex (13); mitochondrial DNA-directed RNA polymerase complex (1); nuclear DNA-directed RNA polymerase complex (74)
